Organism: Homo sapiens
Source: Enrichr library PFOCR Pathways 2023
Set type: genes read from a pathway figure of a published paper
Resource: https://pfocr.wikipathways.org/

Genes (10):
- IL22B
- STAT3 (signal transducer and activator of transcription 3)
- TRAF2 (TNF receptor associated factor 2)
- UNK (unk zinc finger)
- MAK (male germ cell associated kinase)
- MTOR (mechanistic target of rapamycin kinase)
- TRAF3 (TNF receptor associated factor 3)
- RELA (RELA proto-oncogene, NF-kB subunit)
- HGF (hepatocyte growth factor)
- IL22 (interleukin 22)

Gene set: PMC8002821 F3
Study: PMC8002821
